# GO0006465 signal peptide processing

Organism: Homo sapiens
Source: miEAA, miRWalk GO mature

microRNAs (18):
hsa-miR-30c-2-3p, hsa-miR-320a-3p, hsa-let-7b-5p, hsa-miR-107, hsa-miR-505-5p, hsa-miR-215-5p, hsa-miR-155-5p, hsa-miR-1-3p, hsa-miR-103a-3p, hsa-miR-24-3p, hsa-miR-30a-5p, hsa-miR-124-3p, hsa-miR-192-5p, hsa-miR-484, hsa-let-7e-5p, hsa-miR-16-5p, hsa-miR-615-3p, hsa-miR-193b-3p
